GOBP_BICARBONATE_TRANSPORT
Homo sapiens, MSigDB 2026.2.Hs, GO biological process

bicarbonate transport

Exact source: GO:0015701

Members (33):
CA4, CYB5R2, SLC39A10, SLC4A2, SLC4A1, CYB5R4, SLC26A10P, CYB5RL, SLC4A7, SLC26A1, BEST2, SLC26A5, SLC4A9, SLC4A4, SLC39A6, SLC4A5, CFTR, SLC26A7, BEST4, SLC26A6, SLC39A5, RHAG, SLC39A8, SLC4A3, SLC39A12,
BEST1, SLC4A8, CYB5R1, SLC4A11, SLC39A4, SLC26A3, SLC4A10, SLC39A14
